# herniated abdominal wall

Organism: Mus musculus
Source: Mouse Genome Informatics, Mammalian Phenotype annotations of single-gene genotypes

protrusions through and/or into the abdominal wall often resulting in the extrusion of viscera

Genes whose perturbation gives this phenotype (23):
- Bmp1 (bone morphogenetic protein 1): Bmp1<tm1Blh>/Bmp1<tm1Blh> PMID:8951074
- Rpl38 (ribosomal protein L38): Rpl38<Tss>/Rpl38<+> PMID:10889952
- Cyp26a1 (cytochrome P450, family 26, subfamily a, polypeptide 1): Cyp26a1<tm1.1Ptk>/Cyp26a1<tm1.1Ptk> PMID:11157778
- Pdgfra (platelet derived growth factor receptor, alpha polypeptide): Pdgfra<tm2Sor>/Pdgfra<tm2Sor> PMID:9226440; Pdgfra<tm1Sor>/Pdgfra<tm1Sor> PMID:9226440
- Sec24b (SEC24 homolog B, COPII coat complex component): Sec24b<krb>/Sec24b<krb> PMID:20215345
- Alx4 (aristaless-like homeobox 4): Alx4<tm1Rwi>/Alx4<tm1Rwi> PMID:9374397; Alx4<M1Yzcm>/Alx4<M1Yzcm> PMID:23979902
- Nat8f5 (N-acetyltransferase 8 (GCN5-related) family member 5): Nat8f5<b2b1702.1Clo>/Nat8f5<b2b1702.1Clo>
- Efemp1 (epidermal growth factor-containing fibulin-like extracellular matrix protein 1): Efemp1<tm2Lmar>/Efemp1<tm2Lmar> PMID:17872905
- Scrib (scribbled planar cell polarity): Scrib<Crc>/Scrib<Crc> PMID:10862153; Scrib<Crc>/Scrib<Crc> PMID:12112872; Scrib<m51206BHubr>/Scrib<m51206BHubr> PMID:20215345; 1 more
- Aebp1 (AE binding protein 1): Aebp1<tm1Mdl>/Aebp1<tm1Mdl> PMID:11438679
- Megf8 (multiple EGF-like-domains 8): b2b1702Clo/b2b1702Clo
- Nuak1 (NUAK family, SNF1-like kinase, 1): Nuak1<tm1Sia>/Nuak1<tm1Sia> PMID:16715502
- Slit3 (slit guidance ligand 3): Slit3<b2b2362.1Clo>/Slit3<b2b2362.1Clo>
- Pls3 (plastin 3 (T-isoform)): Pls3<em1Bult>/Pls3<em1Bult> PMID:37751738; Pls3<em1Bult>/Y PMID:37751738
- Lrp1 (low density lipoprotein receptor-related protein 1): Lrp1<b2b1554Clo>/Lrp1<b2b1554Clo>
- b2b2588Clo: b2b2588Clo/b2b2588Clo
- Bmp2 (bone morphogenetic protein 2): Bmp2<tm1Brd>/Bmp2<tm1Mis> PMID:18769073
- Gli3 (GLI-Kruppel family member GLI3): Gli3<TgBR>/Gli3<TgBR> PMID:12112872
- b2b2362.2Clo: b2b2362.2Clo/b2b2362.2Clo
- Slc27a4 (solute carrier family 27 (fatty acid transporter), member 4): Slc27a4<tm1.1Wsr>/Slc27a4<tm1.1Wsr> PMID:12821645
- b2b2362Clo: b2b2362Clo/b2b2362Clo
- Cdkn1c (cyclin dependent kinase inhibitor 1C): Cdkn1c<tm1Sje>/Cdkn1c<tm1Sje> PMID:9144284
- Lncpint (long non-protein coding RNA, Trp53 induced transcript): Lncpint<tm1Vlcg>/Lncpint<tm1Vlcg> PMID:25909911

Further genes annotated to more specific terms (2):
- hubb (hyper-unconjugated bilirubinemia)
- Trp63 (transformation related protein 63)

Identifier: MP:0000757
Synonyms: abdominoschisis
Parent terms: is a abnormal abdominal wall morphology
Child terms with annotated genes: inguinal hernia (2); urinary bladder exstrophy (1)
